Noc1p-Noc2p complex
Dictyostelium discoideum, Gene Ontology annotations

A heterodimer associated with 90S and 66S preribosomes. Predominantly, but not exclusively, nucleolar; involved in ribosomal large subunit biogenesis.

Identifier: GO:0030690
Parent terms: is a Noc complex; part of 90S preribosome; part of preribosome, large subunit precursor
Aspect: cellular component
Evidence codes: IBA biological aspect of ancestor

Genes annotated directly (1):
- DDB_G0284383 (hypothetical protein): part of, IBA
